# Congenital myasthenic syndrome with episodic apnea

Organism: Homo sapiens
Source: Enrichr library Rare Diseases AutoRIF ARCHS4 Predictions
Set type: genes associated with a disease
Resource: https://amp.pharm.mssm.edu/geneshot/

Genes (200):
FBP2 PLGLB2 CAV3 PFKFB1 SRPK3 CAVIN4 SMTNL1 MYL1 GPT TNNT3 SLN PEBP4 SLC25A47 TNNT1 STBD1 TMEM38A KLHL41 RP5-966M1.6 PLPP7 HSPB2-C11orf52 MDH2 MAT1A FBXO40 UQCRC1 KLHL38
SRL APOBEC2 CA3 MYBPH LDB3 HRC ACAA2 TXLNB TRIM54 TRIM55 MYOZ2 RBM24 ECHS1 AGXT C10orf71 NEB TNNC2 TRDN MYOZ1 ACSM5 TCEA3 CAP2 CACNG1 MYH2 MYLK2
LRRC39 RYR1 MYBPC1 ANKRD23 TCAP APOA5 NT5C1A ATP2A1 ENO3 CKMT2 HSD17B6 PYGM CASQ2 ADPRHL1 HSPB7 AMPD1 MYL3 PDE4DIP PACSIN3 SMCO1 SEMA6C LDHD TPM2 CHRNA1 SHISA4
XIRP2 MYL11 F9 ASB5 CORO6 SH3BGR CFHR4 CYP4A11 USP13 TNNI1 STAC3 SMPX PPP1R3A STYXL2 FITM1 PLG SGCA ANKRD2 TMOD4 PERM1 MBL2 AGL UCP3 GOT1 KLHL40
PPP1R3C PPDPFL ITIH4 CFL2 UNC45B TMEM52 FGA ACTA1 ACTN2 DCAF6 HSPB2 HMGCS2 ALDH4A1 TBX15 GOT2 C6 MYBPC2 MYH7 MYADML2 RP11-766F14.2 MYOM2 JPH2 CAND2 CYP2E1 MYOM1
CSRP3 CYP2C8 COQ8A CASQ1 MYO18B ITIH1 RPL7P3 ASB10 TNNC1 PGM1 DHRS7C HJV PDLIM3 DES VTN C3P1 OBSCN HPR CMYA5 ASB2 HHATL HSPB3 CACNA1S TNNI2 MB
SCN4A PGAM2 C8B SLC25A4 CKM SLC22A1 VGLL2 ACOX2 GAMT COX6A2 MYOT DUSP13B SGCG HAO1 FHL3 RPL3L FABP3 BIN1 MYPN CFHR5 NRAP ADSS1 XIRP1 ITGB1BP2 MYOM3
APOF GYS2 PRKAG3 FHL1 SNTA1 SMYD1 C8A CYP2C9 SYPL2 LMOD2 TTN MYOG C9 HPX FGG KLHL31 MYF6 LRRC14B PFKM SYNPO2L ACTC1 FXYD1 SMTNL2 ALPK3 FGB
